GO term: CTDK-1 complex
Species: Schizosaccharomyces pombe
Database: Gene Ontology annotations
Description: A positive transcription elongation factor complex that comprises the CDK kinase CTK1 (in budding yeast), Lsk1 (in fission yeast) (corresponding to the Panther PTHR24056:SF39 family), a cyclin and an additional gamma subunit (corresponding to the InterPRO entry IPR024638).
Identifier: GO:0070692
Synonyms: C-terminal domain kinase I complex; CTDK-I complex; Ctk complex
Parent terms: is a cyclin/CDK positive transcription elongation factor complex
Aspect: cellular component
Evidence codes: IBA biological aspect of ancestor; IDA direct assay; IEA electronic annotation; IPI physical interaction

Genes annotated directly (3):
- lsc1 (Lsk1 associated cyclin): part of, IPI with lsk1 PMID:17502918
- lsg1 (Lsk1 complex gamma subunit lsg1): part of, IDA PMID:21931816; IEA; IBA
- lsk1 (P-TEFb-associated cyclin-dependent protein kinase Lsk1): part of, IPI with lsc1 PMID:17502918
